Organism: Homo sapiens
Source: ChEA3 tissue library, lymphatic
Content: genes co-expressed with the factor in samples of this tissue

Co-expressed genes (299):
PRSS53, ANKMY1, DNHD1, UNKL, PCSK7, ANKK1, UBAP1L, DNAH1, FAM229A, MZF1, ALOX12, TRIM66, TMEM86B, RP11-274B21.3, WASH2P, FHIP2B, AC093838.4, PI4KAP2, TUBGCP6, NSUN5P1, TNK2, LRP5L, LENG8, RP11-274B21.4, CC2D1B,
FLYWCH1, PLEKHM1P1, NLGN3, WASH5P, NLRC5, TRAPPC14, JMJD7-PLA2G4B, ARHGAP45, BICRA, HCG4P11, YJU2B, NKTR, WDR91, MRNIP, ZBTB12BP, TEKTIP1, UVSSA, MAU2, PNKP, ZNF500, AKNA, VMAC, WDR27, MAPK8IP3, KMT2B,
MLLT6, IKBKB, NPIPA1, SRRM2, CCDC88C, ABCC10, NPIPB5, MAN2B2, ZBTB40, TNK1, ZNF276, FBXO44, LMF1, SETP9, CAPS, POU6F1, PILRB, HIP1R, LMBR1L, TRAPPC12, SFI1, ANAPC2, MAP3K10, PIGG, PEBP1P3,
HEMK1, AC093162.5, MYO18A, NLRP1, MAP3K12, STX16-NPEPL1, IGHMBP2, ARHGEF1, TMC8, SLC12A9, TMCO4, GOLGA2P5, WDR59, POLM, SZT2, PARVG, FHIP1B, MRI1, EME2, RP11-192H23.4, STAG3L5P, RP11-757O6.6, IDUA, MECP2, MIGA2,
NADSYN1, DRD4, RP11-231C14.4, DENND4B, AHSA2P, CYTH1, FCHSD1, SLC38A9, ZNF548, ZFYVE27, WASH7P, LFNG, RP4-816N1.8, LINGO3, SFSWAP, ZNF224, SECISBP2, CHRNG, BTBD2, SBF1, FNBP4, ASXL1, MTHFSD, APBB3, PCNX3,
RNF44, GALNS, SETD1B, PKD1P6, SF1, OGA, CLK3, KIF21B, SIRT7, GIPR, ABHD16B, NTN5, GOLGA8B, LY6G5B, RASA4CP, ZNF655, KHNYN, HDAC10, APC2, CBX7, CARNS1, VPS39, POLL, CA15P1, MTX3,
AP5Z1, ENTPD4, RP11-2C24.9, OR52N4, RP13-93L13.1, KLHDC4, POFUT2, BTN3A1, COQ8B, GAK, FAM106C, ANKRD13D, LRRC37A4P, KCNAB3, SUGP2, SIN3B, TTC12, FAM193B, RP4-800G7.3, REXO1, AC004985.12, FSCN2, CHKB, CENATAC, PPP4R1L,
CCDC78, AKAP17A, NPHP3, GLI4, ZNF783, FP325331.1, GRIN3B, DDX51, CCDC57, TAFAZZIN, CAPN10, ZXDC, RP11-17E4.1, RP11-114M5.1, SLC35H1, CYBC1, SYNGAP1, CABIN1, RP11-553L6.3, ZNF862, SAP25, FBRSL1, PKD1P1, SLC22A20P, HNRNPA1P49,
MAP4K2, MOGS, SIDT2, PPIL2, JADE2, ABCB8, NISCH, SLFN14, PPP6R2, NPIPA7, ANKRD39, C15orf40, KMT2D, RBM33, NBEAL2, YBX1P3, SH2B1, SPDYE16, MS4A4E, AGER, TRBV23-1, STRADA, SMG1P3, RABL2B, BBS5,
FCSK, GRM2, TTLL3, PIGH, KANSL3, MICAL1, CAPN14, TOP3B, TRIM62, RABL2A, PRR12, TMEM116, DOCK8, TRIM11, ENPP7P12, PRAG1, TMC6, DDX17, RP11-239C9.1, DTX2, SIRT3, AP000347.2, RXRB, STIMATE-MUSTN1, APBA3,
CARS2, MDM4, AVPR2, MORN1, KYAT1, PMS2P3, BRD9, D2HGDH, CTB-133G6.1, STKLD1, FBXL9P, CCNL2, RHBDF2, RHD, KCTD13, ARHGAP27, ZNF513, HLA-E, KIFC2, GIGYF1, TYSND1, TEP1, GDPD3, MICAL3, ERCC5,
DCAF8, TAF1C, PRRC2B, PHRF1, LMF2, RP4-814D15.1, ZMIZ2, ATG2A, DPEP2, POU5F1P3, FBXL6, RASAL3, GTPBP3, CAPN15, RP1-179N16.3, RNF103-CHMP3, IGSF8, FBXO3, CACTIN, BLOC1S6, PLEC, INPP5D, KAT2B, SLC22A5

Transcription factor: CCDC17 (coiled-coil domain containing 17)
